Organism: Rattus norvegicus
Source: Gene Ontology annotations
Aspect: biological process
Evidence codes: IBA biological aspect of ancestor; IEA electronic annotation; IMP mutant phenotype; ISO sequence orthology; ISS sequence or structural similarity

Genes annotated directly (6):
- Ptbp1 (polypyrimidine tract binding protein 1): involved in, IMP PMID:15039777
- Skic2 (SKI2 subunit of superkiller complex): involved in, ISO
- Skic3 (SKI3 subunit of superkiller complex): involved in, IBA; IEA; ISO
- Skic8 (SKI8 subunit of superkiller complex): involved in, ISO
- Thrap3 (thyroid hormone receptor associated protein 3): involved in, ISS; ISO
- Xrn1 (5'-3' exoribonuclease 1): involved in, IEA; IBA; ISO

Genes annotated directly: involved in, IBA (6):
- Dxo (decapping exoribonuclease)
- Exosc2 (exosome component 2)
- Exosc3 (exosome component 3)
- Mrto4 (MRT4 homolog, ribosome maturation factor)
- Ncbp2 (nuclear cap binding protein subunit 2)
- Xrn2 (5'-3' exoribonuclease 2)

Genes annotated directly: involved in, IEA; ISO (10):
Dhx34 Rc3h1 Exosc4 Ddx5 Exosc9 Ago1 Nbas Upf1 Exosc10 Dis3l2

Genes annotated directly: involved in, IEA (6):
Pnrc1, Pnrc2, Lsm1, Lsm7, Dis3, Lsm4

Further genes annotated to more specific terms (66):
Angel1 Atm Cnot1 Cnot2 Cnot3 Cnot6 Cnot6l Cnot7 Cnot9 Csde1 Ctif Dcp1a Dcp1b Dcp2 Dcps Edc3 Edc4 Eif3e Eif4a3 Exosc1 Exosc6 Exosc8 Gtpbp2 Hbs1l Hnrnpm
Magoh Magohb Mlh1 Mtpap Myef2 N4bp2 Ncbp1 Noct Pabpn1l Pan2 Pan3 Parn Patl1 Patl2 Pde12 Pde6c Pelo Pnldc1 Pym1 Rbm8a Rc3h2 Rnps1 Samd4a Smg1 Smg5
Smg6 Smg8 Smg9 Ssb Ssbl1 Swt1 Tent2 Tent4b Tesk1 Upf2 Upf3b Zcchc7 Zfp36 Zfp36l1 Zfp36l2 Zfp36l3

GO term: nuclear-transcribed mRNA catabolic process
The chemical reactions and pathways resulting in the breakdown of nuclear-transcribed mRNAs in eukaryotic cells.
Identifier: GO:0000956
Synonyms: nuclear mRNA breakdown; nuclear mRNA catabolism; nuclear mRNA degradation
Parent terms: is a mRNA catabolic process
Child terms with annotated genes: nuclear-transcribed mRNA catabolic process, nonsense-mediated decay (24); nuclear-transcribed mRNA catabolic process, deadenylation-dependent decay (28); nuclear-transcribed mRNA poly(A) tail shortening (18); deadenylation-dependent decapping of nuclear-transcribed mRNA (9); nuclear-transcribed mRNA catabolic process, deadenylation-independent decay (6); nuclear-transcribed mRNA catabolic process, non-stop decay (5); nuclear-transcribed mRNA catabolic process, no-go decay (7); nuclear mRNA surveillance (14); histone mRNA catabolic process (12)
